Cell type: Definitive endoderm cell, Undefined
Species: Homo sapiens
Database: CellMarker 2.0
Cell Ontology: CL:0000223
Papers: Single-cell RNA-seq reveals novel regulators of human embryonic stem cell differentiation to definitive endoderm. Genome biology 2016 (PMID 27534536) | Inference and multiscale model of epithelial-to-mesenchymal transition via single-cell transcriptomic data. Nucleic acids research 2020 (PMID 32870263)
Tissue: Undefined
Condition: normal

Marker genes (7):
- LEFTY1 (left-right determination factor 1): single-cell sequencing (PMID 27534536)
- CXCR4 (C-X-C motif chemokine receptor 4): single-cell sequencing (PMID 27534536)
- CER1 (cerberus 1, DAN family BMP antagonist): single-cell sequencing (PMID 27534536)
- EOMES (eomesodermin): single-cell sequencing (PMID 27534536)
- FOXA2 (forkhead box A2): experiment (PMID 32870263)
- MIXL1 (Mix paired-like homeobox): experiment (PMID 32870263)
- GATA6 (GATA binding protein 6): experiment (PMID 32870263); single-cell sequencing (PMID 27534536)
